# cellularization

Organism: Drosophila melanogaster
Source: Gene Ontology annotations
Aspect: biological process
Evidence codes: HMP high-throughput mutant phenotype; IDA direct assay; IEA electronic annotation; IGI genetic interaction; IMP mutant phenotype; TAS traceable author statement

The separation of a multi-nucleate cell or syncytium into individual cells. An example of this is found in Drosophila melanogaster embryo development.

Genes annotated directly (39):
- mei-41 (meiotic 41): involved in, TAS PMID:11063934
- Pld (Phospholipase D): involved in, IMP PMID:17156430
- RhoGEF2 (Rho guanine nucleotide exchange factor 2): involved in, IMP PMID:15689371; IMP PMID:15699213
- lva (lava lamp): involved in, IMP PMID:11076973; TAS PMID:12563275; IMP PMID:15908943
- Spt (Spitting Image): involved in, IMP PMID:24244181; IEA
- Rho1 (Rho1): involved in, IMP PMID:15699213
- faf (fat facets): involved in, IMP PMID:1295747
- Sry-alpha (Serendipity alpha): involved in, TAS PMID:12386932; IMP PMID:24244181; IEA
- CLIP-190 (Cytoplasmic linker protein 190): involved in, IMP PMID:11076973
- shi (shibire): involved in, IMP PMID:14588240
- Syx1A (Syntaxin 1A): involved in, TAS PMID:12386932
- sw (short wing): involved in, IGI with dop PMID:24803657
- Septin2 (Septin 2): involved in, TAS PMID:12386932
- dop (drop out): involved in, IMP PMID:1497881; IMP PMID:16934003; IMP PMID:24803657
- Rab5 (Rab5): involved in, IMP PMID:14588240
- Septin1 (Septin 1): involved in, TAS PMID:12386932
- Dab (Disabled): involved in, IMP PMID:20940230
- Cip4 (Cdc42-interacting protein 4): involved in, IMP PMID:23424199
- scra (scraps): involved in, IMP PMID:14736750
- cort (cortex): involved in, HMP PMID:2492966
- Btk (Bruton tyrosine kinase): involved in, IMP PMID:14736750
- Cdc42 (Cell division cycle 42): involved in, TAS PMID:12386932
- zld (zelda): involved in, IMP PMID:18931655
- grau (grauzone): involved in, HMP PMID:2492966
- Sec5 (Secretory 5): involved in, IMP PMID:20630948
- vls (valois): involved in, HMP PMID:2492966
- DCTN1-p150 (Dynactin 1, p150 subunit): involved in, IGI with dop PMID:24803657
- AGO2 (Argonaute 2): involved in, IMP PMID:16024657
- Fmr1 (Fragile X messenger ribonucleoprotein 1): involved in, IDA PMID:17110444
- dia (diaphanous): involved in, IMP PMID:10751177; IMP PMID:15689371
- Dhc64C (Dynein heavy chain 64C): involved in, IMP PMID:15908943
- Rab11 (Rab11): involved in, IMP PMID:14588240
- slam (slow as molasses): involved in, IMP PMID:11970893; IMP PMID:12135929; TAS PMID:14644201; IMP PMID:20060902
- pnut (peanut): involved in, TAS PMID:12386932
- nullo (nullo): involved in, TAS PMID:12386932
- dah (discontinuous actin hexagon): involved in, TAS PMID:12386932
- kuk (kugelkern): involved in, IMP PMID:16421189
- Src64B (Src oncogene at 64B): involved in, IMP PMID:14736750
- kel (kelch): involved in, IMP PMID:16421189

Further genes annotated to more specific terms (80):
Ack Act5C aub aurA aux blanks bnk Bug22 Capr Cds CG17118 Chc cher cmb cnn ctp Cul3 Cyt-c-d Dark Dcr-1 didum dj Dredd Dronc Duba
dunk EcR eIF2A eIF3m eIF4A EndoG Fadd fan Fim gcl gdrd gish Graf gudu HBS1 heph hmw jar klhl10 Lasp Lkb1 MCPH1 me31B Mer mlt
mt:lrRNA nes Npc1a nsr ntc orb2 Osbp osk oys Past1 pelo Pen peo Pif1A piwi poe PolG1 porin Prosalpha6T Rsph3 scat ScsbetaA soti sqh tacc
Taz TER94 TTLL3B tud yuri

Identifier: GO:0007349
Parent terms: is a anatomical structure formation involved in morphogenesis; part of multicellular organism development
Child terms with annotated genes: pole cell formation (22); sperm individualization (61); syncytial embryo cellularization (9)
